# astral microtubule organization (GO:0030953)

Organism: Caenorhabditis elegans
Source: WormEnrichr library GO Biological Process AutoRIF Predicted zscore
Set type: genes predicted for the term from their co-expression with genes already linked to it

Genes (200):
ani-1, apc-17, aspm-1, asps-1, athp-1, bath-12, btf-1, C08F8.3, C14B1.7, C16A11.4, C16C8.16, C17G10.1, C27D9.1, C27F2.7, C28A5.1, C30G12.6, C32D5.10, C49F5.6, C50B6.3, cbd-1, cdc-25.1, ced-3, chs-1, citk-2, clk-2,
coh-3, cpb-3, cpg-1, crml-1, ctnb-1, cye-1, D1044.6, daf-18, ddx-19, deps-1, dgk-4, dgtr-1, dna-2, drp-1, drsh-1, duo-1, duo-3, egg-2, egg-3, egg-4, egg-5, egg-6, ego-1, F26G1.1, F31F6.3,
F33E11.3, F45F2.10, F54E12.2, F56C9.6, gla-3, gld-3, gldr-2, glh-3, glp-1, gsox-1, H04D03.2, H05L14.2, hcp-1, hcp-4, herd-1, heri-1, him-1, him-17, hpo-40, hrde-1, hrpk-2, htp-3, hum-2, icp-1, ifet-1,
ima-1, ima-2, ints-1, ints-7, isw-1, K05C4.4, K09D9.12, K11H3.4, K11H3.8, K12D12.5, klc-1, klp-19, let-99, lex-1, lin-5, lotr-1, lrg-1, M116.5, maph-1.2, mel-28, memi-1, memi-2, memi-3, mes-4, met-2,
mip-1, mip-2, morc-1, mre-11, mrp-4, mrp-7, msh-2, msh-6, mut-7, nefr-1, nemp-1, nmy-2, nos-1, npp-10, npp-14, npp-15, npp-21, npp-3, npp-6, npp-9, oops-1, orc-1, orc-4, par-3, parp-1,
perm-1, pgap-1, pid-4, pid-5, plk-1, plk-2, pold-1, pole-1, polq-1, prg-1, puf-11, puf-8, R07B7.2, R09A8.2, R10H10.7, R119.1, rcor-1, rga-3, rict-1, rme-2, rmh-1, rnp-8, rod-1, rpn-2, rrf-3,
rtel-1, scc-1, sep-1, set-9, sin-3, smc-4, smc-6, snpc-1.2, snpc-4, spd-5, sqv-5, sumv-1, sun-1, syp-5, T07C4.3, T19B4.5, T24D1.2, T26A5.2, tbc-2, tbcd-1, tcab-1, tim-1, trcs-2, ubr-5, ubxn-6,
ulp-1, usp-4, W06B4.1, wago-1, wago-4, wdr-5.3, wee-1.3, wrn-1, xnd-1, xpf-1, Y119C1A.1, Y14H12B.2, Y43E12A.3, Y48G1BL.5, Y53C10A.1, Y53C12A.11, Y53F4B.9, Y56A3A.16, Y57A10A.31, Y65A5A.2, ythc-2, zim-3, ztf-20, ztf-8, zwl-1
